CBLL2 (Cbl proto-oncogene like 2)
Homo sapiens, GTRD 20.06

Method: at least one ChIP-seq meta-cluster of the factor in the promoter, -1000 to +100 bp from the transcription start site

Bound genes (4):
- CASC3 (CASC3 exon junction complex subunit)
- EPCIP-AS1 (EPCIP antisense RNA 1)
- PAXBP1 (PAX3 and PAX7 binding protein 1)
- STAT6 (signal transducer and activator of transcription 6)
